Gene list: conjunctivitis
Species: Homo sapiens
Database: Harmonizome dataset GeneRIF Biological Term Annotations
Description: Conjunctivitis is a conjunctival disease described as a inflammation of the conjunctiva, the outermost layer of the eye and the inner surface of the eyelids, which is most commonly due to an allergic reaction or an infection (usually viral, but sometimes bacterial. Fungal infections are rare and occur mainly in people who use corticosteroid eye drops for a long time or have eye injuries involving vegetable matter. Newborns are particularly susceptible to eye infections, which they acquire from organisms in the mother's birth canal (neonatal conjunctivitis. (Human Disease Ontology, DOID_6195)
Set type: biological term
Association: gene-biological term associations from literature-supported statements describing functions of genes
Measurement: association by literature curation

Genes (5):
- PLA2G2A (phospholipase A2 group IIA)
- SOCS3 (suppressor of cytokine signaling 3)
- SOCS5 (suppressor of cytokine signaling 5)
- TLR3 (toll like receptor 3)
- XRCC3 (X-ray repair cross complementing 3)
